GOBP_CELLULAR_RESPONSE_TO_ENDOGENOUS_STIMULUS
Mus musculus, MSigDB 2026.2.Mm, GO biological process

cellular response to endogenous stimulus

Exact source: GO:0071495

Members (1376):
Pals1 Eif4ebp1 Pxn Adra2a Bloc1s6 Slc2a10 Sos1 Hspa5 Fgfrl1 Ywhah Atp6v0c Ang2 Fam114a1 Vsir Il17f Rhoq Pip4k2b Fshr Bmp10 Csnk1e Opa1 Acvr1c Mir493 Cyp7b1 Nrp2
Mir122 Acaca Smurf2 Jak3 Trim71 Ireb2 Churc1 Igfbp1 Sostdc1 Ryr1 Ndel1 Sst Pdcd6 Nr1h4 Sfrp4 Cstf2 Pik3r2 Mir207 Kl Ccl21a Slc30a10 Fgf1 Ngf Zfp106 Usp8
Cidea Spry2 Tgfb3 Mup11 Hivep1 Atp6v0a2 Becn1 Insr Wnt4 Actn4 Notch2 Vil1 Dstyk Cyba Crebbp Wt1 Ugt1a2 Parp1 Il1b Slx4 Eng Mir219a-1 Prmt1 Akt2 Fgf2
Zmiz1 Lemd3 Agtrap Foxa1 Esrrg Rarres2 Tmem100 Smad4 Hoxa13 Gata1 Akr1c18 Fgf20 Ncor2 Dmd Ctsd Itga8 Tnf Il13ra2 Gcgr Tab1 Mir672 Glg1 Spi1 Zfyve9 Ucn2
Rhoa Mtss2 Cul7 Ovol2 Fbp1 Ctsh Pip4k2a Atp2b4 Ccl5 Ube2o Ppp2r5b Zfp764 Atp5f1a Tac1 Fam83g Nkx6-1 Uchl3 Crhbp Rapgef2 Pou4f2 Ngfr Sstr4 Lhcgr Dnaaf4 Ndnf
Prkca Cyp26b1 Pcsk9 Trim68 Dennd4c Prox1 Uba5 Atp7a Ufl1 Ccn1 Ibsp Smoc2 Grb2 Gdf3 Kmt2e Ptger4 Emd Myo5a Akap8 Ppp5c Gipc1 Psmc3ip Mir138-1 Bambi Arrb2
Bglap2 Irs2 Hap1 Acvr2b Chrdl2 Itga5 Fbxl15 Igf1r Dlx5 Nck1 Naip6 Sox11 Alpi Smarca4 Sin3a Alas1 Sulf1 Fgfr3 Angpt1 Lmtk2 Kdm4c Insrr Slc25a33 Gphb5 Stat3
Foxh1 Klf5 Agtr1a Nr1h2 Ing2 Cuzd1 Fgfr2 Ncoa1 Zdhhc17 Scnn1g Kidins220 Sox6 Apc Scnn1b Mirlet7a-1 Actr3 Tmem204 Cyfip1 Myog Runx2 Marcks Il17rd Epha5 Il10 Ubr5
Cdk12 Capn10 Ugt1a6b Crh C1qtnf9 Adrm1 Trp53 Foxc2 Dand5 Nlk Mir466 Nog Cdkn2b Ahsg Mir486 Mir148a Sstr1 Kdr Tsc2 Micall1 Bmpr2 AA986860 Atp6v1h Gcnt2 Mapkap1
Adamtsl2 Rxrg Prkar1a Ccr1 Otop1 Pim1 Inhbb Cep128 Socs1 Pitx3 Rbx1 Ltbp4 Ptpn1 Ugt1a7c Rgma Tspan32 Ark2c Fgf6 Cckar Adamts12 Mapk7 Ntf5 Spred1 Irf1 Sinhcaf
Lpin2 Rgmb Gper1 Pdk4 Nus1 Egr3 Slc27a4 Zmpste24 Gprin3 Eprs1 Ift80 Ocstamp Mir126a Pbld1 Abcg2 Esrrb Bbs4 Pde3a Dhrs3 Foxe1 Nedd4 Ctss Prkci Nr1d2 Sik2
Acsl1 Pklr Socs3 Mir494 Zpr1 Ptpre Ghrhr Tshr Casp9 Scube1 Rangap1 Cnot2 Mir466c-1 Mcm7 Fosb Ski Fermt1 Cst11 Ntrk2 Ndst1 Mirlet7f-1 Rxfp2 Lep Atf3 Brms1l
Edn1 Sort1 Gck Got1 Mir195a Fgf10 Sva Hmga2 Rb1 Apaf1 Bmal1 Nfix Flrt2 Gas1 Tek Mir145a Atf2 Ube3a Strap Spint1 Rack1 Stub1 Echdc3 Rdx Dlg1
Ecsit Pde8a Fgf17 Peg10 Por Blvrb Gdf7 Srebf1 Umodl1 Npffr2 Cd44 Snx5 Calcoco1 Sesn3 Agtr1b Mir16-1 Wnt1 Lrp1 Xcl1 Sirt1 Rnf14 Lefty2 Dlx3 Hipk2 Rps6kb1
Fbn1 Knstrn Cdkn1c Apln Nr2c1 Onecut2 Stxbp4 Cd63 Nfkb1 Nfkbiz Hdac6 Myod1 Acap2 Gpr22 Shc1 Gdf11 Safb Cnmd Glp1r Gas6 Mir192 Mir338 Lbh Mir466p Robo1
Safb2 Kmt2d Ldlrad4 Il12a Fstl3 Dtymk Rap1a Gpr21 Akt1 Trp63 Rab13 Mgarp Pik3cb Fez1 Vps54 Appl2 Map2k5 Aldh1a2 Cd59a Cdh5 Fgf15 Vwc2 Insig1 Tcf4 Prmt2
Sfr1 Fkbp8 Hmga1 Ep300 Twsg1 Dll1 Axin1 Ilk Rbm14 Ppm1a Rxfp1 Smc1a Scnn1a Pck1 Bex1 Nfia Onecut1 Vasn Gclc Tgfbr3l Tnfsf4 Cyp11b2 Ndn Ddx17 Mir206
Atp6v1d Cry2 Gata6 Irs4 Trib3 Scgb2a2 Nsmf Map3k7 Mir297-1 Ptpn11 Yes1 Id1 Bbs2 Ankrd13c Hsf1 Gcg Ramp2 Zeb2 Ntrk3 Zfp703 E2f1 Ugt1a8 Nr3c1 Irs3 Smad6
Adtrp Gria1 Nr4a3 Vegfa Ptgdr Ncf2 Fermt2 Wasf1 Lrit3 Slc4a7 Mir18 Il23r Atp1a2 Slit2 Npnt Bmp7 Agtr2 Vwa2 Heyl Nrep Nppa Cyfip2 Il18 Fkbp4 Ugt1a9
Lpin1 Hsp90ab1 Pid1 Qrfprl Asxl1 Mir708 Trarg1 Tigar Enpp1 Dusp3 Cxcl13 Mef2c Adcy8 Atp1a1 Tgfbr1 Pdcd5 Cdc5l Ankrd1 Sp1 Brca1 Wwox Cnot3 Hcrtr2 Ren1 Ceacam2
Zcchc12 Ncoa2 Hhip Dab2 Trim24 P2ry6 Nono Vegfc Mup1 Gnas Eef2 Sorl1 Mir466b-8 Ltbp1 Sirt6 Prl Ncor1 Eef1a1 Ppp2r5d Vegfb Grb10 Nrros Bmp8b Dnai1 Prmt5
Adipor1 Smad7 Ddit4 Zfp423 Ptpra Ugt1a6a Tmem119 Magi2 Ror2 Map1b Slc26a6 Cul3 Fyn Ntrk1 Bcar1 Fut7 Hgf Zbtb7a Usf1 Arap1 Ifnb1 Tcf21 Cldn18 Brms1 Gpc1
Sox9 Pax9 Gata4 Wdtc1 Pik3cd Gata5 Spon2 Slc9a6 Plcg1 Ptges3 Lpl Avpr1a Pdk2 A1bg Zfp366 a Sco1 Ccdc62 Prkaa2 Igfbp2 Epha3 Emilin1 Pelp1 Tbc1d4 Fst
Tgif1 Lrrc32 Dnmt1 Rasa1 Rps6kb2 Kcp Fbh1 Wbp2 Rab31 Smpd3 Dync1li1 Bmper Fbn2 Sphk1 Lmbrd1 Eme1 Snrnp70 Brd8 Dsg4 Mirlet7f-2 Abhd2 Gria2 Il12b Cdc5lrt8 Ghr
Epb41l5 Mir329 Prkcd Rnf6 Kdm5b Paqr7 Atp6v1a Htra1 Pias2 Syap1 Pparg Gpr173 Crk Mrgprh Mapk3 Mir210 Cat Oprd1 Jak2 Sulf2 Cyp27b1 Rab10 Ccl19 Arid4a Vegfd
Fzd1 Avpr2 Obp2a Adipor2 Etv2 Chst11 Bglap3 Csnk2b Cripto Naip2 Uso1 Cd109 Bcar3 Zyx Ugcg Usp15 Cpne3 Ptf1a Sap30l Zfyve27 Atp6v0d1 Trim63 Gdnf Smad9 Mir142
Nbl1 Prkd1 Or51e2 Pkm Hpgd Src Acvr1 Trerf1 Numa1 Foxo1 Prkcq Bmp2 Mir574 Ghrl Ppard Il13 Tlr4 Skp2 Tob1 Isl1 Stc1 Sost Sap130 Cbl Rap1gds1
Tbx2 Adgra2 Col6a1 Slc2a8 Flt1 Cyp11a1 Cga Ptgfr Klb Ube2l3 Hcrtr1 Rnf7 Leprot Mir675 Hif1an Lhx1 Bcl9l Nucks1 Myocd Bmpr1b Rxra Foxo4 Mir147 Dll4 Csk
Srsf3 Cd2ap Lgmn Cyp26a1 Mir138-2 Ptpn12 Mir103-2 Pmepa1 Mir451a Gh Igf2 Nr4a2 Scx Hdac9 Snx1 Esrra Sfrp2 Myo1c Ccl21b Snai2 Sfrp1 Dab2ip Pkd1l1 Nr5a2 Atp6v1c1
Ext1 Mir103-1 Osbpl8 Gsk3a Ghsr Coro1b Mir125b-1 Ucp3 Tgfbr3 Prokr2 Hes5 Lrp2 Appl1 Thra Glp2r Eif4e Fam222a Lefty1 Pdcd4 Avpr1b Efna5 Mars1 Fam107a Smad3 Esr2
Cdc5lrt9 Sorbs1 Strn3 Sgcb Calr Mir223 Tgfb1i1 Ero1a Neo1 Inppl1 Lats1 Smarcc1 Ccl2 Plcb1 Mir219a-2 Mzb1 Aldh1a3 Mdm2 Sox10 Uri1 Spry1 Runx1 Mup4 Ptger3 Cer1
Trim33 C2cd5 Fgfbp1 Mfn2 Hspb1 Mbd5 Ndp Chrd Fer Tns2 Ins1 Tfap2b Dnaja1 Pde3b Wnt10a Fam89b Inpp5k Mettl21c Phip Gnaq Gsk3b Slit3 Itgb6 Ctnnb1 Casp3
Sh3gl2 Cul5 Arid4b Sstr3 Itgb5 Gpc3 Foxc1 Bag4 Sox5 Suds3 Phb1 Ptprj Penk Smad1 Ehd4 Dlx1 Adamts7 Gpld1 Atp6v1f Arid5a Foxo3 Actn2 Serpina12 Ednra Cps1
Mus81 Pgr Coro1a Oxtr Adgrg1 Fgf22 Prkcb Tbx20 Mir145b Mapkapk2 Itga3 Fgf3 Cers1 Slc27a1 Msx2 Esr1 Vstm2a Paqr8 Ugt1a1 mt-Nd3 Arf6 Gpr155 Zfp36l1 Bcas3 Hdac1
Vdr Klf4 Pbld2 Shcbp1 Ephx1 Ywhag Cry1 Prokr1 Thbs1 Flt4 Bmp4 Zfp451 Kdm3a Star Il6 Slc2a4 Irs1 Thrb Stmn2 Cldn1 Hif1a Tgfb2 Aspn Gfra1 Lrg1
Adipoq Ncoa3 Pten Naip1 Wnt2 Npc1 Dbn1 Phb2 Cib1 Ppargc1a Errfi1 Egfr Kmt2a Foxd1 Veph1 Erbb2 Mir21a Mup3 Atp6v1g1 Lancl2 Pck2 Rbfox2 Sos2 Prkcz Ncl
Lpin3 Blvra Creb3l1 Epha8 Crebrf Ahcyl1 Fbxo32 Rara Ccn3 Rwdd1 Cnot9 Rac1 Cflar Tet1 Acvr2a Men1 Frs2 Trip4 Tnrc6c Rab8a Mir181d Ass1 Itgb8 Sema6a Frs3
Top1 Mirlet7d Cask Zfp536 Zfp592 Ccna2 Atp2b1 Fam20c Cilp Nr4a1 Has2 Ace Ucp2 Mirlet7e Ankrd26 Ltbp3 Trim72 Mtor Prcp Rpe65 Ube2i Mup2 Mir466b-2 Mstn Hgs
Pik3ca Htra3 Hmgcs2 Lcn2 Fat4 Dcn Npas4 Fgf8 Hyal1 Crhr1 Bmp5 Vwc2l Anxa1 Flrt1 Skor1 Fgf5 Selenon Rarb Tfpi Fgfbp3 Itgb1bp1 Cadm4 Rock2 Klf9 Cav1
Gdf6 Fgf23 Taf7 Ppara Grk2 Lncbate10 Cdc6 Hrg Cited1 Usp26 Grb14 Hfe Nptn Tsc22d1 Ufsp2 Hcn2 Nfe2l2 Rgcc Daxx Aqp1 Car2 Mup5 Map2k3 Tnfaip6 Comp
Shisa2 Serpine1 Gkap1 Pdgfrl Npffr1 Bmp8a Bdnf Eid2 Fbxw8 Prkdc Wnt3a Acvr1b Grem1 Wnt7a Klf3 Ctdspl2 Cpeb1 Rab14 Angpt2 Il4 Gnrhr Flrt3 Msx1 Creb1 Akt1s1
Cnot1 Ppp1r8 Carm1 Cacna2d3 Acbd7 Ptprk Ctbp2 Pdgfrb Nr5a1 Wfikkn2 Sh3glb1 Dync1li2 Ctsb Smurf1 Fut8 Adissp Garem1 Socs7 Dcp1a Greb1l Prdm14 Cav3 Prdm16 Adam9 Adam17
Pde4d Tcf7l2 Ide Stk11 Stat5b Grip1 Mt3 Eif4ebp2 Serpinf1 Spart Megf8 Akt3 Ahr Hyal2 Nr3c2 Cpe Tmem53 Atp6v0b Twf2 Postn Med1 Adamts3 Rapgef1 Vamp2 Bmp6
Mir146 Hspa1a Bmpr1a Map3k1 Zeb1 Cdh3 Ramp1 Smyd3 Cep57 Foxp1 Srarp Mn1 Erfe Gata3 Lgals9 Lmo3 Epn2 Casr Cav2 Pgf Ripk1 Zdhhc7 Sstr2 Kat2b Mir466b-1
Mtcl2 Nrxn1 Fzd4 Kdm6a Folr1 Amhr2 Pin1rt1 Zfp747l1 Ppp1r9b Pin1 Gstp1 Camk2a Cfl1 Nucb2 Spry4 Cad Erbb4 Nr1h3 Nepn Shq1 Rab35 Cpeb2 Vtn Skil Itgb1
Col4a2 Ptpn2 Rbbp7 Col1a2 Tmem108 Ddrgk1 Nos1 Ptp4a3 Agt Vps18 Wnt10b Sgk1 Mir466b-3 Socs2 Kif16b Ins2 Hspa12b Nkx2-1 Ar Lox Dnm2 Has1 Tmf1 Ehd1 Ppargc1b
Stk16 Prkce Thap11 Usp9x Pdgfb Bglap Plk5 Cldn5 Itgb3 Tmprss6 Hes1 Igf1 Mir143 Trh Gpr150 Git1 Ffar3 Egr1 Ngly1 Ulk1 Snw1 Hnrnpu Fos Pdpk1 Cbs
Mapk1 Pkd2 Ext2 Akap13 Slc9a1 Fgfr4 Anxa5 Mtmr4 Phox2b Tmem107 Ccr7 Kbtbd2 Nkx3-1 Ncoa5 Rap1gap Gpam Srsf5 Mapk14 Fshb Adcy6 Crhr2 Mir26b Insig2 Ufm1 Mas1
Ddx5 Reg1 Fgb Fgf7 Pak2 Rela Stat5a Nr2f2 Crkl Padi2 Stat6 G6pc1 Bptf Gdf2 C1qtnf12 Rbpms2 Fgf16 Dusp1 Notch1 Pdgfra Mirlet7b Mir466e Lef1 Slc39a5 Nos3
Klf11 Ing1 Acta2 Park7 Calca Ccbe1 Skor2 Spred3 Htra2 Ezh2 Csrp3 Crim1 Tyk2 Eef2k Pik3r3 Rxrb Rock1 Mkks Fgf9 Ern1 Car3 Hdac2 Prkaa1 Lats2 Per1
Hras Col3a1 Hsp90aa1 Kdm5d Flcn Kank1 Qrfpr Ptprf Snx6 Il17a Snx25 Sap30 Prkaca Ddr2 Smad2 Fgf4 Nanog Rhod Hjv Crb2 Elapor2 Klf15 Mir125a Zfp36l2 Sstr5
Abl1 Rbbp4 Jak1 Smad5 Tat Gdf15 Wnt5a Acod1 Ceacam1 Rarg Mir155 Ntf3 Clock Rpl32 Lepr Ucn3 Kank2 Rnf111 Scube3 Dok5 Prlr Sparc Jcad Rest Fgf18
Pip4k2c Dkk1 Scube2 Etnppl Gdf5 Arpc2 Sh2b2 Vps11 Gab1 Cited2 Fgfr1 Hhex P2ry4 Ramp3 Nr0b1 Zbtb7b Kcnd3 Pml Ogt Ptger2 Grem2 Nr1d1 Dusp22 Wfikkn1 Pax8
Col1a1 Furin Prkd2 Pelo Acvrl1 Pak1 Cdk2 Shoc2 Ostn Klf2 Agrp Cytl1 Inhba Ints9 Col2a1 Gm42742 Nodal Mmrn2 Phex Ppp3ca Fgf21 Raf1 Zfp128 Gclm Spred2
Tbx1 Rbm4 Zfp36 Lonp1 Zfp747 Mir23a Ucp1 Pik3r1 Jun Myof Iqgap1 Slc39a14 Xbp1 Chrdl1 Rasl11b Tgfbr2 Atp6v0e Ptk2 Pdgfd Tgfb1 Map2k1 Neurod1 Sdcbp Nrp1 Rbpj
Ccn2
